PMC6761967 F5
Homo sapiens, Enrichr library PFOCR Pathways 2023

Study: PMC6761967
Set type: genes read from a pathway figure of a published paper
Resource: https://pfocr.wikipathways.org/

Genes (27):
PTCH2, GRINA, SMAD2, RAP1A, CD247, PARVB, HSPD1, TNF, ADCY7, LEF1, SNRPA1, CACNB2, MAGI2, TFDP2, F2RL3, ITGA3, ORC1, PMAIP1, RELB, CSK, MTOR, BLNK, CBL, SIAH1, SHC3,
SNRPN, CACNA1I
